# Bone U2-OS BTO:0001938 U2OS R1

Organism: Homo sapiens
Source: Enrichr library ProteomicsDB 2020
Set type: proteins with high abundance in a cell line or tissue by mass spectrometry
Resource: https://www.proteomicsdb.org/

Genes (284):
ABLIM1, ADAT1, AHDC1, AIFM2, AJUBA, AKAP10, AKTIP, APOBEC3B, ARHGAP39, ARHGEF17, ARHGEF40, ATP1B1, ATXN7L3B, AXL, BAIAP2, BARD1, BCL9L, BCOR, BLTP3A, BMI1, BRMS1, BRPF3, C15orf40, C1orf50, C6orf89,
CADM4, CALB2, CAPN2, CASZ1, CBFA2T2, CCDC102A, CCND1, CCT3, CCT5, CCT8, CD59, CDC42EP1, CDK1, CENPM, CHML, CHORDC1, CKS2, CLIC4, CNN1, COL1A1, CPA4, CRYAB, CSPP1, CTNNAL1, CTPS1,
DAGLB, DHRS2, DNAJB2, DNAJB5, DNAL1, DPY19L1, DPYSL4, DYNLT3, EEF1D, EIF2S1, EIF3C, EIF3L, ELOC, EPB41L3, EPC1, ERC1, ERF, ERG28, ERGIC2, EVI5, FAAP100, FBXL18, FBXO28, FBXO9, FCER1G,
FERMT2, FHL2, FHL3, FKBP4, FLNC, GNPDA2, GOT1, GPC1, GSTM4, GTF2IRD1, GTF3C5, GTSE1, H1-0, H2AC21, HACD3, HNRNPH3, HNRNPU, HSD17B11, HSF1, HSPB8, IL18, IMPDH2, IQGAP3, IRS1, ITGB8,
KARS1, KATNAL1, KBTBD4, KDM6A, KIF23, KIFAP3, KLC2, KRT75, KRT80, KRTCAP2, LARP6, LATS1, LBH, LEPROTL1, LIN9, LMCD1, LMTK2, LRRC20, LYST, MAGEA1, MAGEB2, MAGEC1, MANSC1, MAPK1, MAPK1IP1L,
MED18, MED21, MELK, METTL2A, MICAL2, MICALL1, MMACHC, MMADHC, MSRB3, MTHFD2, MTHFSD, MTMR2, MTNAP1, MTRR, MZT1, NAA40, NCAM1, NDC80, NDEL1, NF2, NGRN, NISCH, NME7, NNMT, NOCT,
NUDCD1, NUTF2, OCIAD2, OSBPL10, OTUD5, P3H1, PALLD, PANX1, PARP2, PCGF5, PDLIM4, PDXK, PEX5, PHAF1, PHF12, PHF21A, PHLDA3, PHLDB1, PITPNB, PLEC, PLXNA2, PMM1, POLD2, POLI, POLR2M,
PPP1CB, PPP1R13L, PPP1R35, PRKAB2, PRMT1, PRR11, PSMC6, PSMD4, PYROXD1, RAB34, RAD51, RBFOX2, RBM14, RBM4B, RBMS1, RBMS2, REST, RFK, RGL2, RPAP2, RPL15, RPL18A, RPL19, RPL23A, RPL26L1,
RPL31, RPL35A, RPS2, RPS23, RPS27, RPS27L, RPS3A, RPS5, RPS7, RPTOR, SAMD4A, SEC61B, SENP6, SETX, SFN, SFXN3, SIK2, SIK3, SLC30A1, SLC30A7, SMAD3, SMURF2, SNAPC1, SNX14, SPC24,
SPECC1L, SREBF2, SRSF9, SRXN1, STARD13, SUFU, SUMO1, SV2A, SYNPO, TAGLN, TARDBP, TARS1, TATDN1, TBC1D25, TBX3, TCP1, TCP11L1, TGFB2, TK1, TMCC1, TMEM123, TMEM237, TMEM38B, TMEM50A, TMUB2,
TNRC18, TNRC6C, TNS1, TOM1, TP53I3, TPCN1, TRAF7, TRERF1, TRIO, TSEN15, TSPYL5, TTC21B, TTC5, TUFT1, TXNL4B, TYMS, TYW5, UBE2K, UBE2L3, UBE2Z, UFD1, UPP1, USP22, USP40, VCP,
VPS13B, VPS26A, WDFY3, WDR12, WDR20, ZBTB2, ZFAND3, ZFPL1, ZFTRAF1
